# HSFX2 (heat shock transcription factor family, X-linked 2)

Organism: Homo sapiens
Source: ChEA3 tissue library, endocrine glands
Content: genes co-expressed with the factor in samples of this tissue

Co-expressed genes (300):
RP11-629O4.1 NECAP1P1 CACNG5 NENFP2 EIF4BP4 RP11-47A17.2 CST9 DGAT2L7P LCE5A PVALEF OPALIN LRRC37A12P USP17L23 PPIL1P1 RP11-10F11.2 RP11-116B19.2 OR52E1 EVX2 RP11-636N17.1 IZUMO1R MRPL40P1 RP11-109L13.5 CSTP2 MICC MSMB
AF146191.8 RP11-140C5.3 TRBV6-1 CYP4F9P CTD-2195M18.2 RP11-419M24.1 DEFB127 AL590762.7 MYRFL OR4G2P RP11-266L9.3 FAM27E2 GPR101 VN1R96P OR2A12 THAP12P8 KIF18BP1 DNAI2 FAM197Y9 CH17-128G5.1 ALG1L7P SDR42E1P1 RP11-791G16.5 RP11-747I9.1 RP13-75G22.1
RP11-34H11.3 RP11-182E14.1 RP1-305G21.1 CTC-447K7.1 RP11-54C4.2 RP11-66N5.2 TMEM82 ACTL9 OR2A5 MRPL2P1 ARSLP1 SPACA5B IGLVV-58 RFPL3 GRM5 ADAM21P1 ENPP7P14 PPP1R2P4 C8orf74 KATNBL1P2 RP11-483E23.3 USP17L27 USP17L28 USP17L29 USP17L30
IGLVI-38 KRT17P2 OR5M4P EPX GAPDHP54 USP17L5 IGHVIII-11-1 RP11-12L8.2 OR5D18 PABPC1P5 BTBD6P1 CYP26A1 MCCD1P2 AC105342.1 RP11-740N7.4 ABCG8 POM121L2 RP11-313I2.10 RP11-440D17.5 TRIM50 OR6M2P BNIP5 UNC93B4 RP11-588L15.1 RP1-153P14.3
RP11-460I13.6 PGLYRP4 RP11-211A18.2 GOLGA6B CTD-3187F8.15 RP11-170N16.1 RP11-355B11.1 TTLL13 RP11-292I17.1 SDR42E1P2 RP5-1136G13.1 RP11-1217F2.17 RP11-503I22.2 TRIM60P15 MTND6P6 AC013403.13 FAM166AP10 MRPS6P4 HAUS1P2 RPL12P44 RP11-1084J3.3 ACTR3BP2 SDR42E1P4 SPMIP7 RP11-101B14.1
IGKV1OR2-2 HNRNPA1P58 KRT18P15 RP5-850E9.3 ELL2P3 ACE3P AC000081.2 CROCCP5 GLYATL1P4 RP11-588F10.1 HTR6 RP11-1100L3.4 SCGN FOSL1P1 CTB-95D12.1 OR10H1 DNAJA1P5 GABRR3 PRR32 PDSS1P1 OR7E148P CUBNP3 HLA-P RP11-160C18.2 MROH2B
USH1G EGLN1P1 AC109829.1 CTC-571O20.1 VDAC1P3 KRT18P8 ASPRV1 RP11-433O3.1 ALOX15P2 SIGLEC17P KCNJ18 SLC45A1 CTD-2651C21.3 RP11-434D2.10 GNL2P1 NPIPB1P RP5-1132H15.3 RP11-844G16.1 NKAIN1P1 CYP2G1P RP4-758J24.4 TIFAB AC144838.3 PCSK4 CTA-85E5.6
CBX1P4 VN1R51P RP11-368M16.3 SLC17A1 BRI3P1 RGS9BP SLC16A6P1 PEBP1P1 DMAC1P1 RP1-300I2.2 CHCHD4P3 HNRNPA1P14 SERPINH1P1 AC018755.16 RP11-566K11.2 SIRPB3P SF3A3P2 LIPN CFAP119 AC090954.5 CTC-490E21.12 CYB561D2 CHODL RP4-740C4.5 TBC1D3D
RP11-1281K21.2 ZAN ACTBP7 SH3GL1P1 NPY2R LHX8 PIP5K1P1 CTRB2 NF1P10 HSD17B7P1 RDH8 AQP8 SCML2P2 NPSR1 RP5-966M1.7 ADAMTS7P3 AC092664.1 RP11-447L10.1 HOXC8 PDLIM1P4 FOXS1 RP1-145M24.1 RP11-713H12.2 RP3-407E4.3 NPIPB7
IGKV1-13 OR8B2 NF1P8 NLE1 RP11-517P14.7 ARF4P4 RP11-434I12.5 RP11-19N8.2 HAUS6P3 RPSAP70 RP11-5P18.10 RP11-567G24.1 ZNF285BP TRAV20 RP11-452D2.1 PNLDC1 FAM131C RP11-73B8.1 NCLN CCDC178 LDHAP1 ART2P NANOGNBP2 GAB4 SERPINE3
SH3GL1P2 CABP1 RFX6 HIGD1AP17 RP11-228M15.1 NRBF2P2 FEN1P1 ABCB10P4 FAM166AP7 RSPO1 MNX1 TNPO1P3 COLQ LHX3 LIPK GLRA1 RP11-631M21.7 HSP90AB4P AIMP1P1 NOX3 KRT83 RP11-504G3.4 TAF9BP1 RP11-421K23.1 WFIKKN2
TRIM67 SLC35G6 SLC41A3 ZFP57 NDUFB4P1 GFRA3 DRC1 CLCN1 SAA4 SKOR1 RP11-561O4.1 USP17L24 USP17L25 USP17L26 FAM197Y3 BTBD18 SYT2 RP11-589M4.4 RP11-153M7.1 SLC66A1 DDX55P1 RP11-182J1.14 TTLL11 TMEM252 ADAMTS13
